Factor: Rrp40 (Ribosomal RNA processing 40)
Species: Drosophila melanogaster
Database: ChIP-Atlas target genes
Method: ChIP-seq peaks within 1 kb of the transcription start site, averaged over public experiments; at most 1,000 genes are listed

Genes ranked by mean peak score (1000):
ORY, Tlk, Rala, Meltrin, Abl, RpL23, CG13531, CG13192, Jasper, CG15528, Su(dx), lectin-22C, Socs36E, CG17681, Vha68-2, D19B, CG43293, CG2924, TER94, Ubc6, bchs, CG32264, CG3548, ATPsynF, stl,
CycB, Sar1, Tfb5, Rtnl1, CG31917, Sfmbt, esc, CG5439, CG43925, cindr, osa, E(Pc), RhoGEF3, Sirt2, CG4360, CG31516, aux, Pka-C1, hoip, Tsp42Ee, Tsp42Ed, pr, neb, Ilk, Trmt112,
Bre1, zip, uzip, D19A, CG7386, Galphai, Snx27, InR, bbc, pre-mod(mdg4)-O, pre-mod(mdg4)-N, pre-mod(mdg4)-AA, pkaap, crp, kibra, RpL22, snRNP-U1-C, gukh, pico, Nup205, Prosbeta5, dgo, RpL34b, CG8132, Usp1,
Mst36Fa, CG31751, Sulf1, CG9630, Cdk2, Men-b, CG6051, CG10492, smash, RpL23A, CG9175, spirit, CG12065, CG9135, Uch-L5, Jarid2, eIF3a, CG1074, CG17746, Ltn1, CG9300, Sos, CG16888, Rbfox1, smg,
CG5087, RpL7, Ripalpha, CG12054, Sse, BTBD9, Atg8a, hppy, CG42340, CG3918, ATPsynC, Cyfip, Fkbp39, RpL30, Usp32, Rab8, Gbeta76C, CG8765, Dpit47, Adf1, CG30389, RpS23, Hr39, CG31626, Vha55,
Snx3, SREBP, Gyc76C, CG42637, His2Av, ball, cic, CG42788, Ufd1, RpS29, NaPi-III, NAT1, gudu, CG5149, CG12236, Phm, Pask, Orai, Dhx15, cos, SoYb, Ndf, CG31875, mib1, jagn,
Pym, CG6966, RpL41, NaCP60E, RanBPM, Pde11, CG15160, DPCoAC, CG5180, Pop4, nmo, fwd, tun, Rop, Ras64B, Lhr, Bap55, shg, cpa, Zip99C, CG34133, Cont, dock, CG3862, mus301,
Setx, Unc-76, CG16903, ush, nudE, CG6707, CG46387, SNF4Agamma, lap, CG10055, Drp1, RhoGAP71E, CG7656, omd, flfl, THADA, Hers, Ufl1, EDTP, CG1943, sra, Ccdc85, Bin1, mys, fs(1)h,
Pep, sina, Scm, Dh44, Atx2, Tsp96F, SppL, CG7655, alt, Mbs, Diap1, Sirup, CG7227, tgo, MFS16, cno, CG34203, Taf1, Galphaq, CG45086, FAM21, CG11180, Tpst, CG8617, CG4853,
CG46311, Rpp20, gro, COX6B, CG33932, CG18809, cyst, Lrch, CLIP-190, Srrm1, Ocrl, eIF2Bepsilon, CG6621, CG31957, Tm1, trbd, dmt, bs, HIP-R, CG8788, CG44286, alc, dod, sowah, Srp14,
EloB, SmD3, Oda, roh, eIF2Bdelta, CG30414, drongo, Tgi, Abp1, LTV1, smo, CG17078, Tsp26A, Kdm5, heph, CG2003, roq, CG10565, RN-tre, mam, Lipt1, CG44242, CG42837, caly, Tailor,
Nup50, PolE1, Asap, alphaTub84B, Wdr62, Trp1, cnn, Golgin97, Cpr, Roc2, Buffy, Cpes, CG5569, CG10038, mRpL15, CtIP, Pp1-Y1, CG32473, LysRS, Hecw, CG10600, Mat1, Stat92E, Sfp26Ad, Gpdh1,
Mms19, Kat60, Cep97, Scsalpha1, Tsp86D, SelR, jar, Hsp110, imd, Dp1, Eb1, rgr, Mpcp2, Lnpk, CG43246, TTLL4A, Spn, Vha16-1, Rtf1, Cks30A, bel, S, Rho1, CG8414, ast,
norpA, mRpL33, CG2017, PIG-Wb, Gk2, CG2790, CG12851, Tbc1d8-9, CG32436, eIF3d1, Atox1, CG31373, CG31278, P5cr-2, CG5823, Map205, Fancm, Mhcl, Akt, rg, CG4612, CG32767, CG15465, Brca2, tefu,
Hsc70-4, Zip48C, Rab26, Pc, Myd88, put, His4r, csw, CG30195, CG2852, Zdhhc8, BCL7-like, mip120, T48, ro, Capr, Pxt, pod1, C3G, SmydA-3, porin, Su(var)3-9, Set, eIF2gamma, CG31457,
fy, emb, CG14657, Ppt2, Hacl, HSPC300, CG3163, Echs1, CSN6, CG9171, mRpL53, CG33155, AGO1, CG8312, bocks, CG42260, blw, CheA56a, CG30122, cn, CG2519, CanB2, Cisd2, Brd8, Tmtc3,
mld, mago, velo, tws, Sbds, CG31223, Adss, tej, CG11964, GstO1, foi, trc, CG32221, ncd, aus, ca, PAN2, Klp64D, Cyt-c1, AIMP1, RpS4, NSD, Nf-YB, CG10462, BOD1,
plu, PCNA, SRPK, Sps1, Klp98A, dup, conv, nclb, CG30016, CG30015, CG5532, CG11300, PDCD-5, MED10, LRP1, Drat, Cyt-b5, Cp190, CG4338, CG14757, Regnase-1, mRpS16, cg, CG3505, yrt,
scra, CG1360, RpS21, Tapdelta, dom, CG30394, Taf12, Ho, CG8950, CG7518, Mov10, CG44194, CG17327, Pus1, bon, Pez, Lac, tral, sti, NTPase, lilli, Sec61alpha, Ppa, Daxx, Ubc2,
Pp1alpha-96A, Gug, CG6983, stx, RpL11, ras, Unc-115a, Pi3K92E, Lrrk, CG4502, S6k, kri, Socs16D, wac, Frl, DIP2, CG13484, CG30349, CCT8, Ntf-2r, bsf, Mapmodulin, CkIIbeta, Sin3A, Or9a,
Neb-cGP, Amph, Ttd14, slim, CG11030, stwl, Osbp, Usp10, eIF3f1, trsn, phtf, Pef, Usp47, Fit2, DnaJ-1, Corin, CG1598, a10, MrgBP, CG13751, ana2, ACOX1, vsg, SH3PX1, CG4497,
Prosalpha5, Hydr2, CG9547, Rpn6, ave, Ets97D, CG9875, CG3500, Mfe2, CG7272, Lasp, Dab, CG43954, Glys, fl(2)d, CG13339, CG2991, msl-3, BBS1, Zip88E, Pglym78, CG14864, CG11882, Ggamma1, vib,
Nadk2, Npc2a, Got2, Pcif1, wts, Top2, Sry-beta, Sry-alpha, janB, janA, dj-1beta, Chchd3, CG10026, TAF1C-like, Spt-I, MESK2, GLaz, Roe1, Nadk1b, Cdep, TMEM216, Cks85A, Galphao, CG12895, PolA1,
Cul5, Bicra, RpS12, Adk2, RpL18A, milt, MESR4, Lk6, kkv, CG33502, CG32857, CG32500, CG1172, beta-PheRS, CG31122, Liprin-alpha, homer, Nup98-96, mbc, P5CDh1, CG14563, Trc8, Kpc1, CG42542, vig,
Spc25, QIL1, Ptp61F, grsm, 312, Ythdc1, cib, CG12010, Vps16A, TrpRS, SLIRP2, Mkk4, CG12163, Pino, N, mthl14, Mondo, E(bx), crc, CG5902, CG13603, Gapdh1, PolZ1, CG8230, CG33170,
CG33169, retn, wapl, Cbl, shv, crq, Sf3b2, SecS, kra, CG17219, wge, CG15561, CG3308, Ubc4, CG5114, mRF1, CG9426, sli, Psf3, JIL-1, flw, betaCOP, CG14561, CG11777, Caf1-105,
Rpn13, CtsL1, CG4627, AQP, gpp, Dmtn, Tspo, rempA, nudC, CG9674, Vps28, HBS1, CG12025, tko, CG3104, Fancd2, yem, Ctl2, spag, RpS11, DnaJ-60, CG42568, zf30C, Cnx99A, RpL28,
eIF1, RYBP, Srp54k, Pdrg1, Pal1, Mef2, Gen, Lnk, CG6418, Blos4, CG7110, CG10859, Atg14, RpS28a, RpLP2, Mgat2, Axn, sky, CG43739, Usp15-31, CG8613, Slu7, Rrp42, Prosbeta1, Pkc98E,
Eip63E, Hipk, Glyp, Cypl, CG4259, pcs, CG8858, CASK, CG5969, CG32428, Pak3, CG10405, Smyd5, Oga, Svil, aqz, msl-1, CG10336, Nelf-A, CG3337, RpS30, mRpL34, MESK4, EMC2B, Dg,
CG31274, RpS27, Nup37, Zip71B, step, CG1416, RpLP0-like, 14-3-3zeta, CG14414, Rab14, l(2)34Fd, Pdhb, alpha-Man-Ib, Scgbeta, CG17202, SsRbeta, Pgm1, Prx2, sba, krimp, CG3408, CG31141, CG15362, CG15356, RhoBTB,
px, MEP-1, Ide, CG11362, twr, Nedd4, CG1307, CycG, Iswi, CG33672, Mvk, Orc4, hts, CG12849, CalpA, SCCRO3, Sans, Ptp99A, CG8516, CG9752, Arms, mge, Orc1, Nopp140, CSN3,
CG7148, CG11456, Hsc70-5, CG8531, RpL8, msn, MED25, Hs6st, eIF3k, Cpsf160, CG5885, CG4598, Asx, sigmar, RpS28b, l(2)dtl, l(1)G0320, Rabex-5, Spred, Rab23, plx, MED19, CG7430, Cerk, BEAF-32,
ftz-f1, CG11444, Patronin, eIF3b, Ube4B, CG13692, CG11885, Slh, oaf, Bub1, Nin, Vps16B, Pdk, trx, SKIP, pnut, mRpL47, Kdm3, CG8176, Sik3, mRpS21, Droj2, CG42855, BubR1, VhaM9.7-b,
COX8, Sgt, BicD, hang, AnxB11, Yip1d1, TfIIEalpha, Nup44A, Gp150, CG15117, botv, ACC, Ptx1, polo, spg, Apc, CG8089, CG7544, RhoU, Naxe, Atg13, PPP4R2r, Idh3b, CG2887, Nca,
fln, CG7646, l(3)psg2, gzl, borr, a6, yki, Gpat4, scrib, plum, Cortactin, CG6638, CG43078, AnxB9, pain, Baldspot, Naus, xmas, baz, Taldo, Khc, CG3735, CG33017, eIF2alpha, pds5,
Mppe, Phs, CG31041, alph, Mgat1, CG43308, Uba1, Ttc19, Acn, Pgi, Pax, lin, CG13085, Alp12, bc10, Pex13, fsd, CG13398, Akap200, Rm62, mars, drk, Sirt4, CG4119, CG1354,
ClC-b, CG34376, CG34288, puf, ash2, rogdi, enc, eas, CG9801, Nasp, Nadk1a, simj, robo1, nanos, CG11779, Tfb1, hpo, CG15120, Arc2, CG17816, bun, ArgRS-m, msk, CG6923, CG43062,
Arp3, Top1, Tom7, Reps, l(2)gd1, Spt, PRL-1, EndoGI, CG8243, CG7692, Sec20, dgrn, Pgd, Rab30, cnc, CG5913, Caper, egl, CG13560, CG11396, CG8229, CG33199, CG10898, Cul1, CG12159,
Spec2, RpL13A, kuk, Keap1, Dph4, Ythdf, bai, SCaMC, Mnn1, Larp4B, CG2767, CG11052, l(3)04053, CG7369, cyp33, CG34194, Spn88Eb, Mau2, eIF4A, chic, G9a, CG8249, CG3038, CG2656, CG14610,
Ehbp1, CG5292, ND-PDSW, msl-2, CG9344, awd, eIF4G2, CG33111, CG32939, CG18542, Secp43, ND-B8, Naa80, MED6, Polr1E, oys, COX7C, ClC-c, CG5235, Sur-8, Sf3a1, LSm7, Irc, CG5510, BuGZ
